ZFYVE28
Homo sapiens, Harmonizome dataset Pathway Commons Protein-Protein Interactions

zinc finger, FYVE domain containing 28.  (NCBI Entrez Gene Database, 57732)

Link: http://www.ncbi.nlm.nih.gov/gene/57732
Set type: interacting protein
Association: protein-protein associations from low-throughput or high-throughput protein-protein interaction data
Measurement: association by data aggregation

Genes (9):
- EGF (epidermal growth factor)
- EGFR (epidermal growth factor receptor)
- GRB2 (growth factor receptor bound protein 2)
- PRNP (prion protein (Kanno blood group))
- RAB4A (RAB4A, member RAS oncogene family)
- RAB5A (RAB5A, member RAS oncogene family)
- RAB7A (RAB7A, member RAS oncogene family)
- SOS1 (SOS Ras/Rac guanine nucleotide exchange factor 1)
- UBC (ubiquitin C)
